Organism: Homo sapiens
Source: Harmonizome dataset Kinase Library Serine Threonine Kinome Atlas
Set type: kinase
Association: substrate-kinase associations from high-thorughput phosphoproteomics data
Measurement: protein phosphorylation by PSPA

Genes (100):
- STK3 (serine/threonine kinase 3)
- PKP1 (plakophilin 1)
- TNNI3 (troponin I3, cardiac type)
- TMEM245 (transmembrane protein 245)
- KIAA1671 (KIAA1671)
- C1orf116 (chromosome 1 open reading frame 116)
- EPS8L2 (EPS8 signaling adaptor L2)
- RACGAP1 (Rac GTPase activating protein 1)
- ENAH (ENAH actin regulator)
- ABCC4 (ATP binding cassette subfamily C member 4 (PEL blood group))
- KHDRBS1 (KH RNA binding domain containing, signal transduction associated 1)
- PKP3 (plakophilin 3)
- C11orf52 (chromosome 11 open reading frame 52)
- MAP7D1 (MAP7 domain containing 1)
- STK4 (serine/threonine kinase 4)
- TRPV6 (transient receptor potential cation channel subfamily V member 6)
- ALYREF (Aly/REF export factor)
- CCDC85C (coiled-coil domain containing 85C)
- MSN (moesin)
- KSR1 (kinase suppressor of ras 1)
- HECTD1 (HECT domain E3 ubiquitin protein ligase 1)
- LRCH2 (leucine rich repeats and calponin homology domain containing 2)
- UTP15 (UTP15 small subunit processome component)
- MTSS2 (MTSS I-BAR domain containing 2)
- SRSF2 (serine and arginine rich splicing factor 2)
- MICAL1 (microtubule associated monooxygenase, calponin and LIM domain containing 1)
- MSH6 (mutS homolog 6)
- ZNF687 (zinc finger protein 687)
- TTC7A (tetratricopeptide repeat domain 7A)
- AMOT (angiomotin)
- FRMD4B (FERM domain containing 4B)
- AATF (apoptosis antagonizing transcription factor)
- MYH2 (myosin heavy chain 2)
- MYH1 (myosin heavy chain 1)
- SCEL (sciellin)
- PI4KA (phosphatidylinositol 4-kinase alpha)
- DDX17 (DEAD-box helicase 17)
- ARHGAP17 (Rho GTPase activating protein 17)
- SOCS6 (suppressor of cytokine signaling 6)
- RDX (radixin)
- FCGR2A (Fc gamma receptor IIa)
- MSX2 (msh homeobox 2)
- PRKCD (protein kinase C delta)
- SYK (spleen associated tyrosine kinase)
- ILK (integrin linked kinase)
- PLEKHA5 (pleckstrin homology domain containing A5)
- PLEKHA7 (pleckstrin homology domain containing A7)
- MYH13 (myosin heavy chain 13)
- MOB3A (MOB kinase activator 3A)
- GIPC1 (GIPC PDZ domain containing family member 1)
- FHOD1 (formin homology 2 domain containing 1)
- ITGB4 (integrin subunit beta 4)
- CDCA3 (cell division cycle associated 3)
- RICTOR (RPTOR independent companion of MTOR complex 2)
- INF2 (inverted formin 2)
- DSP (desmoplakin)
- DOCK10 (dedicator of cytokinesis 10)
- AFAP1L1 (actin filament associated protein 1 like 1)
- MAP3K11 (mitogen-activated protein kinase kinase kinase 11)
- RAB40C (RAB40C, member RAS oncogene family)
- NOP2 (NOP2 nucleolar protein)
- DOCK7 (dedicator of cytokinesis 7)
- GARRE1 (granule associated Rac and RHOG effector 1)
- FRYL (FRY like transcription coactivator)
- SYT6 (synaptotagmin 6)
- GSDME (gasdermin E)
- ADAM10 (ADAM metallopeptidase domain 10)
- PPP1R13L (protein phosphatase 1 regulatory subunit 13 like)
- ABI1 (abl interactor 1)
- ADCY2 (adenylate cyclase 2)
- RASA1 (RAS p21 protein activator 1)
- EZR (ezrin)
- CYTH2 (cytohesin 2)
- SCN1A (sodium voltage-gated channel alpha subunit 1)
- ARHGAP25 (Rho GTPase activating protein 25)
- TAMALIN (trafficking regulator and scaffold protein tamalin)
- MAP4K3 (mitogen-activated protein kinase kinase kinase kinase 3)
- SHKBP1 (SH3KBP1 binding protein 1)
- PFKFB2 (6-phosphofructo-2-kinase/fructose-2,6-biphosphatase 2)
- TLN2 (talin 2)
- FTSJ1 (FtsJ RNA 2'-O-methyltransferase 1)
- MYL9 (myosin light chain 9)
- STK38 (serine/threonine kinase 38)
- RAPH1 (Ras association (RalGDS/AF-6) and pleckstrin homology domains 1)
- PYM1 (PYM1 exon junction complex associated factor)
- FSCN1 (fascin actin-bundling protein 1)
- LPP (LIM domain containing preferred translocation partner in lipoma)
- TNS2 (tensin 2)
- BRAF (B-Raf proto-oncogene, serine/threonine kinase)
- NHERF1 (NHERF family PDZ scaffold protein 1)
- CASS4 (Cas scaffold protein family member 4)
- PRR5L (proline rich 5 like)
- PPFIBP1 (PPFIB scaffold protein 1)
- PPFIBP2 (PPFIB scaffold protein 2)
- JUP (junction plakoglobin)
- CTNND1 (catenin delta 1)
- LIMK2 (LIM domain kinase 2)
- CGN (cingulin)
- TTF1 (transcription termination factor 1)
- TACC2 (transforming acidic coiled-coil containing protein 2)

Set: GCK
glucokinase (hexokinase 4). Hexokinases phosphorylate glucose to produce glucose-6-phosphate, the first step in most glucose metabolism pathways. Alternative splicing of this gene results in three tissue-specific forms of glucokinase, one found in pancreatic islet beta cells and two found in liver. The protein localizes to the outer membrane of mitochondria. In contrast to other forms of hexokinase, this enzyme is not inhibited by its product glucose-6-phosphate but remains active while glucose is abundant. Mutations in this gene have been associated with non-insulin dependent diabetes mellitus (NIDDM), maturity onset diabetes of the young, type 2 (MODY2) and persistent hyperinsulinemic hypoglycemia of infancy (PHHI). [provided by RefSeq, Apr 2009] (NCBI Entrez Gene Database, 2645)
